GO term: protein localization to presynapse
Species: Homo sapiens
Database: Gene Ontology annotations
Description: A process in which a protein is transported to, or maintained in, a location within a presynapse.
Identifier: GO:1905383
Synonyms: protein localisation in presynapse; protein localisation to presynapse; protein localization in presynapse; recruitment of presynaptic proteins
Parent terms: is a protein localization to synapse
Child terms with annotated genes: anterograde axonal protein transport (9)
Aspect: biological process
Evidence codes: IEA electronic annotation

Genes annotated directly (1):
- MECP2 (methyl-CpG binding protein 2): involved in, IEA

Further genes annotated to more specific terms (9):
- DLG2 (discs large MAGUK scaffold protein 2)
- HSPB1 (heat shock protein family B (small) member 1)
- KIF5A (kinesin family member 5A)
- KIF5B (kinesin family member 5B)
- KIF5C (kinesin family member 5C)
- MAP1A (microtubule associated protein 1A)
- MAPK8IP3 (mitogen-activated protein kinase 8 interacting protein 3)
- NETO1 (neuropilin and tolloid like 1)
- RAB27B (RAB27B, member RAS oncogene family)
